TRPC2 (Homo sapiens): relations recorded in curated interaction databases

TRPC2 interacts with HOMER1 (BioGRID) [PMID 14505576]; ITPR1 (BioGRID) [PMID 14505576]; ITPR3 (BioGRID) [PMID 11290752]; TRPC6 (BioGRID) [PMID 14699131].